MP_ABNORMAL_PANCREATIC_ALPHA_CELL_MORPHOLOGY
Mus musculus, MSigDB 2026.2.Mm, Mammalian Phenotype Ontology

any structural anomaly of the cells of the pancreas that secrete glucagon

Exact source: MP:0005216

Members (46):
Gcg, Slc38a5, Onecut1, Gls2, Neurod1, Pax6, Dnajb9, Sel1l, Hadh, Insm1, Gcgr, Gdf11, Eif2ak3, Neurog3, Pcsk2, Paupar, Cacna1c, Cacna1d, Tle3, Slc2a2, Aqp7, Dach1, Tsc22d3, Cacna1e, Glis3,
Fah, Ins2, Sox9, Rims2, Arx, Sec61a1, Kcnh6, Sstr5, Pdx1, Isl1, Il6, Ptf1a, Sec23b, Aldh1b1, G6pc3, Zfp800, Mir375, Rapgef3, Lepr, Ripply3, Nkx2-2
